# PKCH

Organism: Homo sapiens
Source: Harmonizome dataset Kinase Library Serine Threonine Kinome Atlas
Set type: kinase
Association: substrate-kinase associations from high-thorughput phosphoproteomics data
Measurement: protein phosphorylation by PSPA

protein kinase C, eta. Protein kinase C (PKC) is a family of serine- and threonine-specific protein kinases that can be activated by calcium and the second messenger diacylglycerol. PKC family members phosphorylate a wide variety of protein targets and are known to be involved in diverse cellular signaling pathways. PKC family members also serve as major receptors for phorbol esters, a class of tumor promoters. Each member of the PKC family has a specific expression profile and is believed to play a distinct role in cells. The protein encoded by this gene is one of the PKC family members. It is a calcium-independent and phospholipids-dependent protein kinase. It is predominantly expressed in epithelial tissues and has been shown to reside specifically in the cell nucleus. This protein kinase can regulate keratinocyte differentiation by activating the MAP kinase MAPK13 (p38delta)-activated protein kinase cascade that targets CCAAT/enhancer-binding protein alpha (CEBPA). It is also found to mediate the transcription activation of the transglutaminase 1 (TGM1) gene. [provided by RefSeq, Jul 2008] (NCBI Entrez Gene Database, 5583)

Genes (100):
- MYL9 (myosin light chain 9)
- TRA2A (transformer 2 alpha homolog)
- H2BC3 (H2B clustered histone 3)
- MARCKSL1 (MARCKS like 1)
- MRE11 (MRE11 double strand break repair nuclease)
- PLXNB1 (plexin B1)
- ORAI1 (ORAI calcium release-activated calcium modulator 1)
- HEXIM1 (HEXIM P-TEFb complex subunit 1)
- VDR (vitamin D receptor)
- NCF1 (neutrophil cytosolic factor 1)
- NCF4 (neutrophil cytosolic factor 4)
- ATF1 (activating transcription factor 1)
- TACC2 (transforming acidic coiled-coil containing protein 2)
- RAB25 (RAB25, member RAS oncogene family)
- CREB1 (cAMP responsive element binding protein 1)
- MYO1F (myosin IF)
- MYO1E (myosin IE)
- RASSF1 (Ras association domain family member 1)
- IL2RA (interleukin 2 receptor subunit alpha)
- ZFYVE26 (zinc finger FYVE-type containing 26)
- DDX20 (DEAD-box helicase 20)
- UBE2O (ubiquitin conjugating enzyme E2 O)
- LEMD2 (LEM domain nuclear envelope protein 2)
- GANAB (glucosidase II alpha subunit)
- BTK (Bruton tyrosine kinase)
- PRICKLE3 (prickle planar cell polarity protein 3)
- RASAL3 (RAS protein activator like 3)
- SLC12A5 (solute carrier family 12 member 5)
- PPM1H (protein phosphatase, Mg2+/Mn2+ dependent 1H)
- CDC42BPA (CDC42 binding protein kinase alpha)
- CRYBG1 (crystallin beta-gamma domain containing 1)
- FRMD4B (FERM domain containing 4B)
- GATA2 (GATA binding protein 2)
- GATA1 (GATA binding protein 1)
- LDB1 (LIM domain binding 1)
- BCCIP (BRCA2 and CDKN1A interacting protein)
- PLEKHA5 (pleckstrin homology domain containing A5)
- CENPA (centromere protein A)
- S1PR1 (sphingosine-1-phosphate receptor 1)
- PLEK (pleckstrin)
- SOX9 (SRY-box transcription factor 9)
- SRSF7 (serine and arginine rich splicing factor 7)
- SRSF2 (serine and arginine rich splicing factor 2)
- NEO1 (neogenin 1)
- P2RY2 (purinergic receptor P2Y2)
- SHC1 (SHC adaptor protein 1)
- ARHGAP9 (Rho GTPase activating protein 9)
- MAPKAP1 (MAPK associated protein 1)
- TACSTD2 (tumor associated calcium signal transducer 2)
- ACAP1 (ArfGAP with coiled-coil, ankyrin repeat and PH domains 1)
- PTPN12 (protein tyrosine phosphatase non-receptor type 12)
- DSP (desmoplakin)
- CHERP (calcium homeostasis endoplasmic reticulum protein)
- RASGRP3 (RAS guanyl releasing protein 3)
- PHF2 (PHD finger protein 2)
- ANKRD33B (ankyrin repeat domain 33B)
- MIDEAS (mitotic deacetylase associated SANT domain protein)
- PRM2 (protamine 2)
- SUPT16H (SPT16 homolog, facilitates chromatin remodeling subunit)
- FHDC1 (FH2 domain containing 1)
- DUOX1 (dual oxidase 1)
- ZCCHC17 (zinc finger CCHC-type containing 17)
- PPHLN1 (periphilin 1)
- PTPN22 (protein tyrosine phosphatase non-receptor type 22)
- KDM1A (lysine demethylase 1A)
- FHOD1 (formin homology 2 domain containing 1)
- SYT6 (synaptotagmin 6)
- ILF3 (interleukin enhancer binding factor 3)
- NSD2 (nuclear receptor binding SET domain protein 2)
- CYTH2 (cytohesin 2)
- AGAP3 (ArfGAP with GTPase domain, ankyrin repeat and PH domain 3)
- SRSF10 (serine and arginine rich splicing factor 10)
- FGG (fibrinogen gamma chain)
- ABCB1 (ATP binding cassette subfamily B member 1)
- DAPK3 (death associated protein kinase 3)
- MAP3K11 (mitogen-activated protein kinase kinase kinase 11)
- LIMK2 (LIM domain kinase 2)
- KCNH2 (potassium voltage-gated channel subfamily H member 2)
- PTPN6 (protein tyrosine phosphatase non-receptor type 6)
- UBR5 (ubiquitin protein ligase E3 component n-recognin 5)
- RALA (RAS like proto-oncogene A)
- KCNK12 (potassium two pore domain channel subfamily K member 12)
- NUMB (NUMB endocytic adaptor protein)
- NOLC1 (nucleolar and coiled-body phosphoprotein 1)
- FXYD1 (FXYD domain containing ion transport regulator 1)
- GRM7 (glutamate metabotropic receptor 7)
- NOP56 (NOP56 ribonucleoprotein)
- SF1 (splicing factor 1)
- IFI16 (interferon gamma inducible protein 16)
- GRIN1 (glutamate ionotropic receptor NMDA type subunit 1)
- SRRM2 (serine/arginine repetitive matrix 2)
- RND3 (Rho family GTPase 3)
- MARCKS (myristoylated alanine rich protein kinase C substrate)
- NUFIP2 (nuclear FMR1 interacting protein 2)
- REV3L (REV3 like, DNA directed polymerase zeta catalytic subunit)
- PITPNB (phosphatidylinositol transfer protein beta)
- KPNA3 (karyopherin subunit alpha 3)
- MTCL2 (microtubule crosslinking factor 2)
- INCENP (inner centromere protein)
- TWIST1 (twist family bHLH transcription factor 1)
